# autosomal dominant nonsyndromic deafness 50

Organism: Rattus norvegicus
Source: Rat Genome Database disease ontology annotations
Evidence codes: ISO sequence orthology

An autosomal dominant nonsyndromic deafness that is characterized postlingual onset in the second decade of life with flat progressive hearing loss and has material basis in mutation in the MIRN96 gene on chromosome 7q32.

Genes annotated directly (1):
- Mir96 (microRNA 96): ISO from ClinVar; ISO from OMIM

Identifier: DOID:0110576
Synonyms: autosomal dominant deafness 50; autosomal dominant nonsyndromic hearing loss 50; DFNA50; MIR96-related condition
Parent terms: is a autosomal dominant nonsyndromic deafness
